Gene set: PMC3598852 F4
Species: Homo sapiens
Database: Enrichr library PFOCR Pathways 2023
Study: PMC3598852
Set type: genes read from a pathway figure of a published paper
Resource: https://pfocr.wikipathways.org/

Genes (10):
- APC (APC regulator of Wnt signaling pathway)
- CER1 (cerberus 1, DAN family BMP antagonist)
- LEP (leptin)
- NLK (nemo like kinase)
- PROC (protein C, inactivator of coagulation factors Va and VIIIa)
- ROCK2 (Rho associated coiled-coil containing protein kinase 2)
- SIAH1 (siah E3 ubiquitin protein ligase 1)
- SMAD3 (SMAD family member 3)
- SMAD4 (SMAD family member 4)
- STOM (stomatin)
